microRNA set: Stambp
Species: Mus musculus
Database: miEAA, miRTarBase mature

microRNAs (7):
mmu-miR-124-3p, mmu-miR-132-3p, mmu-miR-1894-5p, mmu-miR-190a-5p, mmu-miR-212-3p, mmu-miR-297a-5p, mmu-miR-452-3p
